Organism: Rattus norvegicus
Source: miEAA, MNDR mature

microRNAs (1):
rno-miR-9a-5p

microRNA set: Spinal cord injuries
